# Actins (ACT)

Organism: Homo sapiens
Source: HGNC gene groups

Actins are globular multi-functional proteins that form microfilaments. An actin protein's mass is roughly 42- kDa and they are the monomeric subunit of two types of filaments in cells: microfilaments, one of the three major components of the cytoskeleton, and thin filaments, part of the contractile apparatus in muscle cells. They can be present as either a free monomer called G-actin (globular) or as part of a linear polymer microfilament called F-actin (filamentous) both of which are essential for such important cellular functions as the mobility and contraction of cells during cell division.   Actins participate in many important cellular processes, including muscle contraction, cell motility, cell division and cytokinesis, vesicle and organelle movement, cell signaling, and the establishment and maintenance of cell junctions and cell shape. Many of these processes are mediated by extensive and intimate interactions of actin with cellular membranes. In vertebrates, three main groups of actin isoforms, alpha, beta, and gamma have been identified. The alpha actins, found in muscle tissues, are a major constituent of the contractile apparatus. The beta and gamma actins coexist in most cell types as components of the cytoskeleton, and as mediators of internal cell motility.   References: PMID:20737541, PMID:1710027, PMID:28439872.

Members (7):
ACTA1, ACTA2, ACTB, ACTBL2, ACTC1, ACTG1, ACTG2

Identifier: HGNC group 929
